Organism: Homo sapiens
Source: Harmonizome dataset GeneRIF Biological Term Annotations
Set type: biological term
Association: gene-biological term associations from literature-supported statements describing functions of genes
Measurement: association by literature curation

Genes (20):
- COL5A1 (collagen type V alpha 1 chain)
- TGFBR2 (transforming growth factor beta receptor 2)
- NFATC1 (nuclear factor of activated T cells 1)
- FHL1 (four and a half LIM domains 1)
- LTBP4 (latent transforming growth factor beta binding protein 4)
- SMARCB1 (SWI/SNF related BAF chromatin remodeling complex subunit B1)
- TRPV4 (transient receptor potential cation channel subfamily V member 4)
- FKBP5 (FKBP prolyl isomerase 5)
- GHRL (ghrelin and obestatin prepropeptide)
- TPO (thyroid peroxidase)
- ADRB2 (adrenoceptor beta 2)
- COMP (cartilage oligomeric matrix protein)
- HTR2A (5-hydroxytryptamine receptor 2A)
- CHI3L1 (chitinase 3 like 1)
- TCL1A (TCL1 family AKT coactivator A)
- GH1 (growth hormone 1)
- ESR1 (estrogen receptor 1)
- RB1CC1 (RB1 inducible coiled-coil 1)
- COMT (catechol-O-methyltransferase)
- TGFB1 (transforming growth factor beta 1)

Gene set: musculoskeletal
